Organism: Homo sapiens
Source: Enrichr library Orphanet Augmented 2021
Set type: genes associated with a disease
Resource: http://www.orphadata.org/

Genes (101):
- ADGRE5 (adhesion G protein-coupled receptor E5)
- ALOX5AP (arachidonate 5-lipoxygenase activating protein)
- APOBEC3G (apolipoprotein B mRNA editing enzyme catalytic subunit 3G)
- APOL3 (apolipoprotein L3)
- ARID5A (AT-rich interaction domain 5A)
- B2M (beta-2-microglobulin)
- BCL2A1 (BCL2 related protein A1)
- BTN3A1 (butyrophilin subfamily 3 member A1)
- BTN3A2 (butyrophilin subfamily 3 member A2)
- BTN3A3 (butyrophilin subfamily 3 member A3)
- CARD16 (caspase recruitment domain family member 16)
- CASP1 (caspase 1)
- CASP4 (caspase 4)
- CCL4 (C-C motif chemokine ligand 4)
- CCR5 (C-C motif chemokine receptor 5)
- CD2 (CD2 molecule)
- CD48 (CD48 molecule)
- CD7 (CD7 molecule)
- CD74 (CD74 molecule)
- CIMAP1B (ciliary microtubule associated protein 1B)
- CTSS (cathepsin S)
- CXCR3 (C-X-C motif chemokine receptor 3)
- CYTH4 (cytohesin 4)
- CYTIP (cytohesin 1 interacting protein)
- DHX58 (DExH-box helicase 58)
- EPSTI1 (epithelial stromal interaction 1)
- FCMR (Fc mu receptor)
- FGR (FGR proto-oncogene, Src family tyrosine kinase)
- GBP1 (guanylate binding protein 1)
- GBP2 (guanylate binding protein 2)
- GPSM3 (G protein signaling modulator 3)
- GSDMD (gasdermin D)
- GZMA (granzyme A)
- GZMB (granzyme B)
- HCG4P11 (HLA complex group 4 pseudogene 11)
- HCST (hematopoietic cell signal transducer)
- HLA-A (major histocompatibility complex, class I, A)
- IFI35 (interferon induced protein 35)
- IL32 (interleukin 32)
- IL4R (interleukin 4 receptor)
- IL7R (interleukin 7 receptor)
- IRF1 (interferon regulatory factor 1)
- IRF2 (interferon regulatory factor 2)
- IRF9 (interferon regulatory factor 9)
- ISG20 (interferon stimulated exonuclease gene 20)
- ITGB2 (integrin subunit beta 2)
- ITGB7 (integrin subunit beta 7)
- JAML (junction adhesion molecule like)
- LGALS9 (galectin 9)
- LSP1 (lymphocyte specific protein 1)
- LTB (lymphotoxin beta)
- LY75 (lymphocyte antigen 75)
- MVP (major vault protein)
- NCF1C (neutrophil cytosolic factor 1C (pseudogene))
- NLRC5 (NLR family CARD domain containing 5)
- NOD2 (nucleotide binding oligomerization domain containing 2)
- OAS1 (2'-5'-oligoadenylate synthetase 1)
- OAS2 (2'-5'-oligoadenylate synthetase 2)
- OASL (2'-5'-oligoadenylate synthetase like)
- PARP10 (poly(ADP-ribose) polymerase family member 10)
- PLAAT4 (phospholipase A and acyltransferase 4)
- PSMB10 (proteasome 20S subunit beta 10)
- PSMB8 (proteasome 20S subunit beta 8)
- PSMB9 (proteasome 20S subunit beta 9)
- PSTPIP1 (proline-serine-threonine phosphatase interacting protein 1)
- RAC2 (Rac family small GTPase 2)
- RASAL3 (RAS protein activator like 3)
- RELB (RELB proto-oncogene, NF-kB subunit)
- RIN3 (Ras and Rab interactor 3)
- RIPK3 (receptor interacting serine/threonine kinase 3)
- RTP4 (receptor transporter protein 4)
- RUNX3 (RUNX family transcription factor 3)
- S1PR4 (sphingosine-1-phosphate receptor 4)
- SAMD9L (sterile alpha motif domain containing 9 like)
- SASH3 (SAM and SH3 domain containing 3)
- SELL (selectin L)
- SELPLG (selectin P ligand)
- SHFL (shiftless antiviral inhibitor of ribosomal frameshifting)
- SLAMF1 (signaling lymphocytic activation molecule family member 1)
- SLAMF7 (SLAM family member 7)
- SP110 (SP110 nuclear body protein)
- SP140 (SP140 nuclear body protein)
- STK10 (serine/threonine kinase 10)
- STX11 (syntaxin 11)
- TAGAP (T cell activation RhoGTPase activating protein)
- TAP1 (transporter 1, ATP binding cassette subfamily B member)
- TAPBP (TAP binding protein)
- TAPBPL (TAP binding protein like)
- TBX21 (T-box transcription factor 21)
- TCIRG1 (T cell immune regulator 1, ATPase H+ transporting V0 subunit a3)
- TLR1 (toll like receptor 1)
- TMEM71 (transmembrane protein 71)
- TNFAIP3 (TNF alpha induced protein 3)
- TNFRSF14 (TNF receptor superfamily member 14)
- TNFRSF1B (TNF receptor superfamily member 1B)
- TRAC (T cell receptor alpha constant)
- TRAF1 (TNF receptor associated factor 1)
- TYMP (thymidine phosphorylase)
- UBA7 (ubiquitin like modifier activating enzyme 7)
- VNN2 (vanin 2)
- VSIR (V-set immunoregulatory receptor)

Gene set: Birdshot chorioretinopathy ORPHA:179
